# SMAD9 (SMAD family member 9)

Organism: Homo sapiens
Source: ChEA3 tissue library, circulatory
Content: genes co-expressed with the factor in samples of this tissue

Co-expressed genes (300):
SCAI, TMEM168, TMEM106B, EPM2AIP1, NFIA, POU2F1, WNT2B, QKI, NCOA1, DBT, TRMT9B, NHLRC2, PIAS1, TNRC6B, ZNF493, ASB3, ARIH1, PROX1, L3MBTL4, MSI2, CA5B, MBTD1, CARF, ABI2, LCLAT1,
ZBTB20, FOXN3, USP49, AEBP2, ZNF660, SLC25A40, GTF2IRD2, FBXL20, CNTNAP2, ZNF431, VAMP4, KCNV1, CREB5, ATP1B2, PDS5B, RBM12B, UBXN7, ZNF529, ZNF8, NFAT5, KRABD5, STARD9, UBN2, ZC3H6, ATRX,
RPS6KA5, LRIG2, DIP2C-AS1, ZDHHC15, PLEKHA5, OMG, EPB41L4A, SOX6, SYT15, HLA-DQA1, TRIM33, SEMA6A, ATP1A2, SLC35A3, ZNF506, ALG10B, EIF4E3, DMAC2L, RCOR3, LYRM7, MOB1B, EPS15, ARID1B, USF3, METTL21A,
OPHN1, ZBTB44, MDM4, ZNF891, SMAD4, SOS1, PHIP, PLEKHA1, RP11-307A17.2, ZNF677, PGAP1, RPS4XP5, ASPA, RC3H1, GATAD1, FAM241A, DENND6A, RGMA, AGO3, COL28A1, ZNF566, GAB1, R3HDM2, VASH2, SOX5,
FAM221A, MUC20, HACE1, CPEB3, PPM1A, MGAT4C, CSMD3, CBFA2T2, DPH6, MIPOL1, ZNF254, ZNF91, AGL, CYB5R5, ZNF587, IL15, ZNF680, SSBP2, ZNF445, PIAS2, ZNF264, ZNF224, ETNK1, MEF2A, ELK4,
NFIB, DCAF16, ZNF652, RUFY2, POGZ, EMSY, RP11-749H20.3, KANSL1L, MRPL42, TTBK2, ABRAXAS1, SPTLC3, ATP9B, ZKSCAN8, PPP1CB, CDKL5, EYS, EFCAB6, KPNA5, CLN5, PHC3, ZNF708, FOXP2, DDHD1, ZNF383,
CD180, MTRFR, PCDHA4, CD302, INTU, SFT2D2, MYO15B, MMS22L, CTCFL, ATXN3, BLOC1S6, SPATA6, RP11-47I22.4, EFHC1, TOGARAM2, HEYL, LRRC74B, RILPL1, ZNF280D, LRRC57, ZNF480, SCAF11, LATS1, TCEANC2, RPAP2,
RREB1, MBD5, TMEM212, GRIP2, POU5F2, INO80D, KAT6B, ZNF780B, BMS1P1, SLC16A12, WDPCP, BICRAL, FIGN, LDLRAD4, ZNF37A, C4orf36, TMEM182, ZNF713, ZNF546, SUZ12P1, CYSLTR1, FRK, ZNF780A, PDE6A, RPP14,
ZNF382, SPATA6L, SZT2, AAK1, NOPCHAP1, ZNF37BP, HTN3, GLB1L3, NPEPPS, OPRD1, PPM1L, KIAA1328, ATP10B, BAZ2B, NUDT16L2P, NEDD4, CASD1, FPGT-TNNI3K, LRRTM2, B3GAT1, CTD-2311M21.2, MBNL3, CCDC169, KLF8, MIGA1,
GPLD1, RNF152, PTCHD1, N4BP2L2, BMPR2, ASB4, ZSCAN30, BPTF, FGF13, ZNF43, NFATC3, TAPT1, DENND5B, CREB1, CCDC122, CTDSPL2, ZNF347, RAB21, XKR4, FAM228B, NRXN1, ZBTB25, CCDC30, WFDC1, RP11-33B1.1,
ST8SIA5, WASL, MKLN1, HECTD2, TRAPPC3L, SCAND2P, C4BPB, CCSER2, MSL2, GARNL3, CYP46A1, TDRD3, HYCC2, TPRXL, NR2C2, LRRC58, CORIN, ADCY2, TMEM45A, THAP5, NXNL2, ORC4, LHFPL5, WNK1, TBC1D8B,
ZNF568, ZNF540, ZNF471, HIPK3, RP11-455G16.1, PTBP2, ATXN7, FGF12, TRIM13, ATF7IP, CIPC, HTN1, STK33, STXBP4, PBX1, FSIP2, ZC3H11D, NSD3, GPM6B, ZNF791, ADAM32, ABO, FCHO2, STOX2, AFF1
